# HLA-A specific inhibitory MHC class I receptor activity

Organism: Homo sapiens
Source: Gene Ontology annotations
Aspect: molecular function
Evidence codes: IDA direct assay

Combining with a MHC class I molecule of the HLA-A subclass to mediate signaling that inhibits activation of a lymphocyte.

Genes annotated directly (1):
- LILRB1 (leukocyte immunoglobulin like receptor B1): enables, IDA (occurs in natural killer cell) PMID:18684926

Identifier: GO:0030107
Parent terms: is a inhibitory MHC class I receptor activity
